Organism: Candidozyma auris
Source: Gene Ontology annotations
Aspect: biological process
Evidence codes: IEA electronic annotation

Genes annotated directly (3):
- CJI97_005446: acts upstream of or within, IEA
- CJI97_003188: acts upstream of or within, IEA
- B9J08_005363: acts upstream of or within, IEA

Further genes annotated to more specific terms (3):
B9J08_000393, B9J08_003116, CJI97_004863

GO term: protein methylation
The addition of a methyl group to a protein amino acid. A methyl group is derived from methane by the removal of a hydrogen atom.
Identifier: GO:0006479
Synonyms: protein amino acid methylation
Parent terms: is a protein alkylation; is a macromolecule methylation
Child terms with annotated genes: N-terminal protein amino acid methylation (1); C-terminal protein methylation (1); peptidyl-arginine methylation (1)
